# negative regulation of melanin biosynthetic process

Organism: Homo sapiens
Source: Gene Ontology annotations
Aspect: biological process
Evidence codes: IC inferred by curator; IDA direct assay; IEA electronic annotation; IMP mutant phenotype; ISS sequence or structural similarity

Any process that stops, prevents, or reduces the frequency, rate or extent of the chemical reactions and pathways resulting in the formation of melanin.

Genes annotated directly (6):
- ASIP (agouti signaling protein): involved in, IMP PMID:11833005
- MFSD12 (major facilitator superfamily domain containing 12): involved in, IEA
- MGRN1 (mahogunin ring finger 1): involved in, IC PMID:19737927
- OPN3 (opsin 3): involved in, IMP PMID:31097585; IDA PMID:39951488
- RAPGEF2 (Rap guanine nucleotide exchange factor 2): involved in, ISS; IEA
- WNT5A (Wnt family member 5A): involved in, IEA

Identifier: GO:0048022
Synonyms: down regulation of melanin biosynthetic process; down-regulation of melanin biosynthetic process; downregulation of melanin biosynthetic process; negative regulation of melanin anabolism; negative regulation of melanin biosynthesis; negative regulation of melanin formation
Parent terms: is a regulation of melanin biosynthetic process; is a negative regulation of secondary metabolite biosynthetic process
Regulates: negatively regulates melanin biosynthetic process
